Organism: Mus musculus
Source: singleCellBase
Tissue: Intestine

Markers, PMID 31442404 (5):
Clps Defa17 Defa23 Defa29 Rnase1

Cell type: Paneth - proximal, Intestine
Papers: Ketone body signaling mediates intestinal stem cell homeostasis and adaptation to diet
